facility
Homo sapiens, Harmonizome dataset GeneRIF Biological Term Annotations

Set type: biological term
Association: gene-biological term associations from literature-supported statements describing functions of genes
Measurement: association by literature curation

Genes (9):
- COCH (cochlin)
- GYPA (glycophorin A (MNS blood group))
- MYOC (myocilin)
- SPARC (secreted protein acidic and cysteine rich)
- GHRL (ghrelin and obestatin prepropeptide)
- TLR4 (toll like receptor 4)
- KCNMA1 (potassium calcium-activated channel subfamily M alpha 1)
- TAP1 (transporter 1, ATP binding cassette subfamily B member)
- ABCC10 (ATP binding cassette subfamily C member 10)
